Organism: Danio rerio
Source: Gene Ontology annotations
Aspect: biological process
Evidence codes: IBA biological aspect of ancestor; IEA electronic annotation

Genes annotated directly: involved in, IEA; IBA (6):
- ssh2a (slingshot protein phosphatase 2a)
- ssh2b (slingshot protein phosphatase 2b)
- kank1b (KN motif and ankyrin repeat domains 1b)
- ssh1b (slingshot protein phosphatase 1b)
- kank1a (KN motif and ankyrin repeat domains 1a)
- kank4 (KN motif and ankyrin repeat domains 4)

Genes annotated directly: involved in, IEA (7):
- hip1rb (huntingtin interacting protein 1 related b)
- hip1ra (huntingtin interacting protein 1 related a)
- ssh1a (slingshot protein phosphatase 1a)
- cisha (cytokine inducible SH2 containing protein a)
- kank2 (KN motif and ankyrin repeat domains 2)
- si:ch211-203d1.3 (si:ch211-203d1.3)
- twf2b (twinfilin actin-binding protein 2b)

Further genes annotated to more specific terms (19):
- lmod2a (leiomodin 2 (cardiac) a)
- capzb (capping actin protein of muscle Z-line subunit beta)
- add3b (adducin 3 (gamma) b)
- gsna (gelsolin a)
- scinlb (scinderin like b)
- add2 (adducin 2 (beta))
- tmod2 (tropomodulin 2)
- vill (villin-like)
- lmod1b (leiomodin 1b (smooth muscle))
- tmod1 (tropomodulin 1)
- lmod2b (leiomodin 2 (cardiac) b)
- sptbn2 (spectrin, beta, non-erythrocytic 2)
- add1 (adducin 1 (alpha))
- sptbn1 (spectrin, beta, non-erythrocytic 1)
- flii (FLII actin remodeling protein)
- sptb (spectrin, beta, erythrocytic)
- lmod3 (leiomodin 3 (fetal))
- lmod1a (leiomodin 1a (smooth muscle))
- scin (scinderin)

GO term: negative regulation of actin filament polymerization
Any process that stops, prevents, or reduces the frequency, rate or extent of actin polymerization.
Identifier: GO:0030837
Synonyms: down regulation of actin filament polymerization; down-regulation of actin filament polymerization; downregulation of actin filament polymerization; negative regulation of actin polymerization
Parent terms: is a regulation of actin filament polymerization; is a negative regulation of protein polymerization; is a negative regulation of cytoskeleton organization; is a negative regulation of supramolecular fiber organization
Regulates: negatively regulates actin filament polymerization
Child terms with annotated genes: actin filament capping (21)
